Gene set: BTO:0004410 (part 1 of 3)
Species: Homo sapiens
Database: Enrichr library Jensen TISSUES
Set type: genes or proteins expressed in a tissue or cell type
Resource: http://tissues.jensenlab.org/

Genes (9280):
A2M, A6NFM0, A8MVX7, AAAS, AACS, AADACL2, AAGAB, AAK1, AAMDC, AAMP, AAR2, AARS1, AARS2, AASDH, AASDHPPT, AATF, ABAT, ABCA1, ABCA12, ABCA13, ABCA2, ABCA5, ABCA9, ABCB1, ABCB10,
ABCB11, ABCB4, ABCB5, ABCB7, ABCB8, ABCC1, ABCC11, ABCC9, ABCD1, ABCD2, ABCD3, ABCE1, ABCF1, ABCF2, ABCF3, ABHD10, ABHD11, ABHD12, ABHD14A-ACY1, ABHD14B, ABHD15, ABHD16A, ABHD17A, ABHD17B, ABHD5,
ABI1, ABI2, ABI3, ABL1, ABL2, ABLIM1, ABLIM2, ABLIM3, ABR, ABRACL, ABRAXAS1, ABRAXAS2, ABT1, ABTB3, AC092811, ACAA1, ACAA2, ACACA, ACACB, ACAD10, ACAD8, ACAD9, ACADM, ACADS, ACADSB,
ACADVL, ACAP1, ACAP2, ACAP3, ACAT1, ACAT2, ACBD3, ACBD4, ACBD5, ACBD6, ACD, ACE, ACIN1, ACLY, ACO1, ACO2, ACOT1, ACOT11, ACOT13, ACOT2, ACOT7, ACOT8, ACOT9, ACOX1, ACOX3,
ACP1, ACP2, ACP5, ACP6, ACRV1, ACSBG2, ACSF2, ACSF3, ACSL1, ACSL3, ACSL4, ACSL5, ACSL6, ACSM2A, ACSM2B, ACSS1, ACSS2, ACTA1, ACTA2, ACTB, ACTBL2, ACTC1, ACTG1, ACTG2, ACTL6A,
ACTL6B, ACTN1, ACTN2, ACTN4, ACTR10, ACTR1A, ACTR1B, ACTR2, ACTR3, ACTR3B, ACTR3C, ACTR5, ACTR6, ACTR8, ACY1, ACYP1, ACYP2, ADA, ADA2, ADAM10, ADAM17, ADAM7, ADAMTS15, ADAMTS17, ADAMTS3,
ADAMTS5, ADAR, ADARB1, ADAT1, ADAT3, ADCK1, ADCK2, ADCK5, ADCY1, ADCY10, ADCY2, ADCY3, ADCY4, ADCY7, ADD1, ADD2, ADD3, ADGB, ADGRA3, ADGRE2, ADGRE5, ADGRG1, ADGRG2, ADGRL2, ADH1A,
ADH1B, ADH5, ADI1, ADISSP, ADK, ADNP, ADO, ADORA2A, ADPGK, ADPRH, ADPRS, ADRB2, ADRM1, ADSL, ADSS1, ADSS2, AFAP1L1, AFDN, AFF1, AFF3, AFF4, AFG2A, AFG2B, AFG3L2, AFM,
AFTPH, AGA, AGAP1, AGAP2, AGAP3, AGFG1, AGFG2, AGGF1, AGK, AGL, AGMAT, AGO1, AGO2, AGO3, AGO4, AGPAT1, AGPAT2, AGPAT3, AGPAT5, AGPS, AGR2, AGRN, AGTPBP1, AGTRAP, AHCTF1,
AHCY, AHCYL1, AHCYL2, AHNAK, AHNAK2, AHSA1, AHSG, AIDA, AIF1, AIFM1, AIG1, AIM2, AIMP1, AIMP2, AIP, AIPL1, AIRIM, AJM1, AJUBA, AK2, AK3, AK5, AK9, AKAP1, AKAP10,
AKAP11, AKAP13, AKAP17A, AKAP6, AKAP7, AKAP8, AKAP8L, AKAP9, AKIP1, AKNA, AKR1A1, AKR1B1, AKR1B10, AKR1B15, AKR1C1, AKR1C2, AKR1C3, AKR1C4, AKR1C8, AKR1D1, AKR1E2, AKR7A2, AKR7A3, AKT1, AKT1S1,
AKT2, AKT3, AKTIP, AL603926, ALAD, ALAS1, ALB, ALDH16A1, ALDH18A1, ALDH1A1, ALDH1A2, ALDH1A3, ALDH1B1, ALDH2, ALDH3A1, ALDH3A2, ALDH3B2, ALDH4A1, ALDH5A1, ALDH6A1, ALDH7A1, ALDH8A1, ALDH9A1, ALDOA, ALDOB,
ALDOC, ALG1, ALG10, ALG2, ALG3, ALG5, ALG6, ALG8, ALG9, ALK, ALKBH1, ALKBH4, ALKBH5, ALKBH7, ALKBH8, ALMS1, ALOX12B, ALOX5, ALOX5AP, ALOXE3, ALPK1, ALPK2, ALPP, ALX3, ALYREF,
AMACR, AMBRA1, AMDHD2, AMFR, AMH, AMOT, AMPD1, AMPD2, AMPD3, AMPH, AMT, ANAPC1, ANAPC10, ANAPC2, ANAPC4, ANAPC5, ANAPC7, ANGEL2, ANGPTL2, ANK1, ANK2, ANK3, ANKEF1, ANKFY1, ANKHD1,
ANKIB1, ANKK1, ANKLE2, ANKMY2, ANKRA2, ANKRD10, ANKRD11, ANKRD12, ANKRD13A, ANKRD13D, ANKRD17, ANKRD18A, ANKRD18B, ANKRD20A1, ANKRD20A2P, ANKRD20A4P, ANKRD26, ANKRD27, ANKRD28, ANKRD30A, ANKRD30B, ANKRD34C, ANKRD36, ANKRD36C, ANKRD44,
ANKRD52, ANKRD7, ANKS1A, ANKZF1, ANO10, ANO5, ANO6, ANO9, ANP32A, ANP32B, ANP32D, ANP32E, ANPEP, ANTXR2, ANXA1, ANXA11, ANXA13, ANXA2, ANXA3, ANXA4, ANXA5, ANXA6, ANXA7, ANXA8, ANXA8L1,
AOAH, AOC2, AOC3, AP1B1, AP1G1, AP1G2, AP1M1, AP1M2, AP1S1, AP1S2, AP1S3, AP2A1, AP2A2, AP2B1, AP2M1, AP2S1, AP3B1, AP3B2, AP3D1, AP3M1, AP3M2, AP3S1, AP4B1, AP4E1, AP4M1,
AP4S1, AP5M1, AP5S1, AP5Z1, APAF1, APBA1, APBA2, APBA3, APBB1, APBB1IP, APC2, APEH, APEX1, APH1A, APH1B, API5, APIP, APLF, APMAP, APOA1, APOA4, APOB, APOBEC3B, APOBEC3C, APOBEC3D,
APOBEC3F, APOBEC3G, APOBR, APOC2, APOC3, APOD, APOL1, APOL2, APOL3, APOL4, APOO, APOOL, APPL1, APPL2, APRT, APTX, AQR, AR, ARAF, ARAP1, ARAP2, ARAP3, ARB2A, ARCN1, AREL1,
ARF1, ARF3, ARF4, ARF5, ARF6, ARFGAP1, ARFGAP2, ARFGAP3, ARFGEF1, ARFGEF2, ARFGEF3, ARFIP1, ARFIP2, ARFRP1, ARG1, ARGLU1, ARHGAP1, ARHGAP10, ARHGAP12, ARHGAP15, ARHGAP17, ARHGAP18, ARHGAP20, ARHGAP23, ARHGAP24,
ARHGAP25, ARHGAP26, ARHGAP27, ARHGAP28, ARHGAP29, ARHGAP30, ARHGAP31, ARHGAP32, ARHGAP33, ARHGAP35, ARHGAP4, ARHGAP44, ARHGAP45, ARHGAP5, ARHGAP9, ARHGDIA, ARHGDIB, ARHGEF1, ARHGEF10L, ARHGEF11, ARHGEF12, ARHGEF17, ARHGEF18, ARHGEF2, ARHGEF28,
ARHGEF38, ARHGEF4, ARHGEF5, ARHGEF6, ARHGEF7, ARHGEF9, ARID1A, ARID1B, ARID2, ARID3B, ARID4A, ARID4B, ARID5B, ARIH1, ARIH2, ARIH2OS, ARK2C, ARK2N, ARL1, ARL11, ARL17B, ARL2, ARL2BP, ARL3, ARL4C,
ARL5A, ARL5B, ARL5C, ARL6, ARL6IP1, ARL6IP4, ARL6IP5, ARL6IP6, ARL8A, ARL8B, ARLN, ARMC1, ARMC10, ARMC2, ARMC3, ARMC6, ARMC8, ARMCX3, ARMH3, ARNT, ARPC1A, ARPC2, ARPC3, ARPC4, ARPC5,
ARPC5L, ARPP19, ARRB1, ARRB2, ARRDC1, ARSA, ARSK, ART4, ARVCF, ASAH1, ASAP1, ASAP2, ASB14, ASB7, ASCC1, ASCC2, ASCC3, ASF1A, ASF1B, ASH1L, ASH2L, ASIC2, ASL, ASMTL, ASNS,
ASPH, ASPM, ASPSCR1, ASTE1, ASXL1, ASXL3, ATAD1, ATAD2, ATAD2B, ATAD3A, ATAD3B, ATAD3C, ATE1, ATF1, ATF2, ATF7, ATF7IP, ATG101, ATG12, ATG13, ATG16L1, ATG16L2, ATG2A, ATG2B, ATG3,
ATG4A, ATG4B, ATG4C, ATG5, ATG7, ATG9A, ATIC, ATL2, ATL3, ATM, ATOSB, ATOX1, ATP10A, ATP10D, ATP11A, ATP11B, ATP11C, ATP12A, ATP13A1, ATP1A1, ATP1A2, ATP1A3, ATP1A4, ATP1B1, ATP1B3,
ATP2A1, ATP2A2, ATP2A3, ATP2B1, ATP2B2, ATP2B3, ATP2B4, ATP2C1, ATP2C2, ATP4A, ATP5F1A, ATP5F1B, ATP5F1C, ATP5F1D, ATP5F1E, ATP5F1EP2, ATP5IF1, ATP5MC1, ATP5MC2, ATP5MC3, ATP5ME, ATP5MF, ATP5MG, ATP5MJ, ATP5MK,
ATP5PB, ATP5PD, ATP5PF, ATP5PO, ATP6AP1, ATP6AP2, ATP6V0A1, ATP6V0A2, ATP6V0C, ATP6V0D1, ATP6V1A, ATP6V1B1, ATP6V1B2, ATP6V1C1, ATP6V1C2, ATP6V1D, ATP6V1E1, ATP6V1F, ATP6V1G1, ATP6V1G2, ATP6V1H, ATP7A, ATP8A1, ATP8A2, ATP8B2,
ATP9B, ATPAF1, ATPAF2, ATR, ATRIP, ATRX, ATXN1, ATXN10, ATXN1L, ATXN2, ATXN2L, ATXN3, ATXN7, ATXN7L2, AUH, AUP1, AURKAIP1, AVEN, AVL9, AXDND1, AZGP1, AZI2, AZIN2, AZU1, B2M,
B3GALT5, B3GAT3, B3GLCT, B3GNT4, B4DLE8, B4DUG6, B4GALT1, B4GALT5, B4GALT6, BABAM1, BABAM2, BACH1, BACH2, BAD, BAG2, BAG3, BAG4, BAG5, BAG6, BAK1, BANF1, BANK1, BANP, BAP1, BARD1,
BASP1, BATF3, BAX, BAZ1A, BAZ1B, BAZ2A, BAZ2B, BBC3, BBS12, BBS2, BBS9, BBX, BCAP29, BCAP31, BCAR3, BCAS2, BCAS3, BCAS4, BCAT2, BCCIP, BCKDHA, BCKDHB, BCKDK, BCL10, BCL11A,
BCL11B, BCL2, BCL2L1, BCL2L11, BCL2L13, BCL3, BCL7A, BCL7B, BCL7C, BCL9, BCL9L, BCLAF1, BCLAF3, BCOR, BCR, BCS1L, BDH1, BDH2, BDP1, BECN1, BEST3, BET1, BET1L, BFSP1, BGLAP,
BHLHE22, BICD1, BICD2, BICRA, BICRAL, BID, BIN1, BIN2, BIRC2, BIRC3, BIRC6, BIRC8, BKGD, BLK, BLM, BLMH, BLOC1S1, BLOC1S2, BLOC1S3, BLOC1S4, BLOC1S5, BLOC1S6, BLTP1, BLTP2, BLTP3A,
BLTP3B, BLVRA, BLVRB, BMERB1, BMI1, BMP2K, BMP5, BMS1, BMX, BNIP1, BNIP2, BOD1L1, BOLA1, BOLA2, BOLA2B, BOLA3, BORCS5, BORCS6, BORCS7, BORCS8-MEF2B, BPGM, BPHL, BPI, BPIFA2, BPIFA3,
BPNT1, BPNT2, BPTF, BRAF, BRAP, BRAT1, BRCA1, BRCC3, BRD1, BRD10, BRD2, BRD3, BRD4, BRD7, BRD8, BRD9, BRDT, BRF1, BRI3BP, BRIX1, BRMS1, BRMS1L, BROX, BRPF1, BRPF3,
BRSK1, BSCL2, BSDC1, BSG, BSN, BST1, BST2, BTAF1, BTBD1, BTBD19, BTBD2, BTF3, BTF3L4, BTG1, BTK, BTLA, BTN2A1, BTN3A1, BTN3A2, BTN3A3, BTRC, BUB3, BUD13, BUD23, BUD31,
BYSL, BZW1, BZW2, C10orf67, C11orf58, C11orf68, C12orf43, C12orf56, C12orf57, C15orf40, C16orf54, C17orf75, C18ORF21, C18orf32, C19orf12, C19orf25, C19orf38, C19orf47, C19orf53, C1D, C1GALT1C1, C1orf122, C1orf162, C1orf167, C1orf174,
C1orf21, C1orf226, C1orf35, C1orf50, C1orf52, C1orf87, C1QBP, C1QTNF8, C1QTNF9, C21orf91, C22orf23, C22orf39, C2CD2L, C2CD5, C2orf15, C2orf42, C2orf76, C2orf81, C3, C3orf38, C4A, C4B, C4BPA, C4orf17, C4orf33,
C4orf36, C5, C5orf22, C5orf24, C5orf34, C6orf120, C6orf136, C6orf58, C7orf25, C8orf33, C8orf44, C8orf58, C8orf82, C9, C9J6S1, C9orf57, C9orf78, CA1, CA2, CA4, CA5B, CAAP1, CAB39, CAB39L, CABIN1,
CABLES1, CACFD1, CACHD1, CACNA1A, CACNA1E, CACNA1G, CACNA2D2, CACNB3, CACNB4, CACNG2, CACNG6, CACTIN, CACUL1, CACYBP, CAD, CAGE1, CALCOCO1, CALD1, CALHM2, CALM1, CALM2, CALM3, CALML3, CALML5, CALN1,
CALR, CALU, CAMK1, CAMK1D, CAMK2A, CAMK2D, CAMK2G, CAMK4, CAMKK2, CAMKMT, CAMLG, CAMSAP1, CAMSAP2, CAMTA1, CAMTA2, CAND1, CAND2, CANT1, CANX, CAP1, CAP2, CAPG, CAPN1, CAPN11, CAPN12,
CAPN15, CAPN2, CAPN3, CAPN7, CAPN8, CAPNS1, CAPRIN1, CAPS, CAPZA1, CAPZA2, CAPZB, CARD10, CARD11, CARD16, CARD19, CARD8, CARD9, CARHSP1, CARM1, CARMIL1, CARMIL2, CARNMT1, CARNS1, CARS1, CARS2,
CASC3, CASD1, CASK, CASKIN1, CASP1, CASP10, CASP14, CASP2, CASP3, CASP4, CASP5, CASP6, CASP7, CASP8, CASP9, CASS4, CAST, CASTOR1, CAT, CAVIN2, CAVIN4, CBFB, CBL, CBLB, CBLIF,
CBLL1, CBLL2, CBLN4, CBR1, CBR3, CBR4, CBX1, CBX3, CBX4, CBX5, CBX6, CBX7, CBX8, CC2D1A, CC2D1B, CC2D2A, CCAR1, CCAR2, CCDC102A, CCDC12, CCDC120, CCDC121, CCDC124, CCDC127, CCDC13,
CCDC134, CCDC137, CCDC138, CCDC141, CCDC144A, CCDC146, CCDC149, CCDC150, CCDC167, CCDC169, CCDC169-SOHLH2, CCDC17, CCDC170, CCDC171, CCDC174, CCDC175, CCDC178, CCDC18, CCDC180, CCDC181, CCDC182, CCDC183, CCDC186, CCDC191, CCDC22,
CCDC25, CCDC27, CCDC28A, CCDC34, CCDC43, CCDC47, CCDC50, CCDC51, CCDC59, CCDC6, CCDC61, CCDC62, CCDC69, CCDC7, CCDC70, CCDC71, CCDC82, CCDC85A, CCDC85B, CCDC86, CCDC87, CCDC88A, CCDC88B, CCDC88C, CCDC9,
CCDC90B, CCDC91, CCDC92, CCDC93, CCDC97, CCK, CCL13, CCL5, CCM2, CCN5, CCNA1, CCNC, CCND3, CCNDBP1, CCNG1, CCNH, CCNK, CCNL1, CCNL2, CCNT1, CCNT2, CCNY, CCP110, CCR7, CCS,
CCSAP, CCSER2, CCT2, CCT3, CCT4, CCT5, CCT6A, CCT6B, CCT7, CCT8, CCZ1, CCZ1B, CD101, CD109, CD14, CD151, CD164, CD180, CD2, CD200R1, CD226, CD244, CD247, CD248, CD27,
CD28, CD2AP, CD2BP2, CD300A, CD302, CD33, CD36, CD37, CD38, CD3D, CD3E, CD3G, CD4, CD44, CD46, CD47, CD48, CD5, CD53, CD55, CD58, CD59, CD6, CD63, CD68,
CD7, CD74, CD79A, CD79B, CD81, CD82, CD84, CD8A, CD8B, CD9, CD96, CD99, CD99L2, CDA, CDAN1, CDC123, CDC16, CDC20B, CDC23, CDC27, CDC37, CDC37L1, CDC40, CDC42, CDC42EP3,
CDC42SE2, CDC45, CDC50A, CDC50B, CDC5L, CDC73, CDCA5, CDH13, CDH17, CDH19, CDHR2, CDIPT, CDK11A, CDK12, CDK13, CDK14, CDK15, CDK16, CDK17, CDK18, CDK19, CDK2, CDK20, CDK4, CDK5,
CDK5RAP2, CDK5RAP3, CDK6, CDK7, CDK8, CDK9, CDKAL1, CDKL1, CDKL2, CDKL3, CDKL4, CDKL5, CDKN1B, CDKN2AIP, CDKN2C, CDPF1, CDS1, CDS2, CDSN, CDV3, CDYL, CEBPB, CEBPD, CEBPG, CEBPZ,
CELF1, CELF2, CELF6, CEMIP, CEMIP2, CENATAC, CENPA, CENPB, CENPC, CENPE, CENPF, CENPI, CENPL, CENPM, CENPV, CEP104, CEP112, CEP120, CEP128, CEP135, CEP152, CEP162, CEP164, CEP170, CEP170B,
CEP192, CEP20, CEP250, CEP290, CEP295, CEP350, CEP41, CEP43, CEP44, CEP55, CEP57, CEP63, CEP68, CEP76, CEP78, CEP83, CEP85, CEP85L, CEP97, CERS2, CERS5, CERS6, CERT1, CES1, CETN1,
CETN2, CETN3, CETP, CFAP157, CFAP161, CFAP20, CFAP20DC, CFAP251, CFAP298, CFAP36, CFAP410, CFAP43, CFAP44, CFAP45, CFAP52, CFAP54, CFAP57, CFAP58, CFAP61, CFAP91, CFAP97, CFDP1, CFL1, CFL2, CFTR,
CGAS, CGB7, CGGBP1, CGN, CGNL1, CH25H, CHAC2, CHADL, CHAF1A, CHAMP1, CHCHD1, CHCHD2, CHCHD3, CHCHD4, CHCHD6, CHD1, CHD1L, CHD2, CHD3, CHD4, CHD5, CHD6, CHD7, CHD8, CHD9,
CHDH, CHEK2, CHERP, CHID1, CHLSN, CHM, CHML, CHMP1A, CHMP2A, CHMP2B, CHMP3, CHMP4B, CHMP4C, CHMP5, CHMP6, CHMP7, CHN2, CHORDC1, CHP1, CHPF, CHPT1, CHRAC1, CHRNB1, CHRNE, CHST1,
CHST10, CHST11, CHST12, CHSY1, CHSY3, CHTF18, CHTOP, CHUK, CHURC1-FNTB, CIAO1, CIAO2A, CIAO2B, CIAO3, CIAPIN1, CIB1, CIC, CIDEA, CIDEB, CIITA, CILK1, CIMAP1B, CIMAP3, CIMIP2B, CINP, CIP2A,
CIRBP, CIRSR, CISD1, CISD2, CISD3, CIZ1, CKAP4, CKAP5, CKB, CKLF, CKMT1A, CKMT1B, CKMT2, CLASP1, CLASP2, CLASRP, CLC, CLCC1, CLCN7, CLCNKB, CLDN8, CLDND1, CLEC14A, CLEC16A, CLGN,
CLIC1, CLIC2, CLIC3, CLIC4, CLIC5, CLIC6, CLINT1, CLIP1, CLIP2, CLK1, CLK3, CLK4, CLN5, CLN6, CLNS1A, CLP1, CLPB, CLPP, CLPTM1, CLPTM1L, CLPX, CLTA, CLTB, CLTC, CLU,
CLUH, CLYBL, CMAS, CMC1, CMC2, CMC4, CMPK1, CMPK2, CMSS1, CMTM1, CMTM3, CMTM6, CMTR1, CMTR2, CMYA5, CNBP, CNDP1, CNDP2, CNGA2, CNGB3, CNIH4, CNKSR1, CNN2, CNN3, CNNM3,
CNOT1, CNOT10, CNOT11, CNOT12, CNOT2, CNOT3, CNOT4, CNOT6, CNOT6L, CNOT7, CNOT9, CNP, CNPY2, CNPY3, CNPY4, CNST, CNTF, CNTFR, CNTN4, CNTN6, CNTNAP4, CNTRL, CNTROB, COA1, COA3,
COA4, COA5, COA6, COASY, COG1, COG2, COG3, COG4, COG5, COG6, COG7, COG8, COIL, COL15A1, COL1A1, COL1A2, COL20A1, COL6A1, COL6A3, COL6A6, COLGALT1, COLGALT2, COMMD1, COMMD10, COMMD2,
COMMD3, COMMD4, COMMD5, COMMD6, COMMD7, COMMD8, COMMD9, COMT, COMTD1, COPA, COPB1, COPB2, COPE, COPG1, COPG2, COPS2, COPS3, COPS4, COPS5, COPS6, COPS7A, COPS7B, COPS8, COPZ1, COPZ2,
COQ3, COQ4, COQ5, COQ6, COQ7, COQ8A, COQ8B, COQ9, CORO1A, CORO1B, CORO1C, CORO2A, CORO6, CORO7-PAM16, COTL1, COX11, COX15, COX16, COX17, COX18, COX19, COX20, COX4I1, COX5A, COX5B,
COX6A1, COX6A1P2, COX6B1, COX6C, COX7A2, COX7A2L, COX7B, COX7C, COX8A, COXFA4, CP, CPA4, CPAP, CPD, CPEB2, CPED1, CPLANE1, CPN1, CPNE1, CPNE2, CPNE3, CPNE4, CPNE5, CPNE6, CPNE7,
CPNE8, CPNE9, CPOX, CPPED1, CPQ, CPS1, CPSF1, CPSF2, CPSF3, CPSF4, CPSF6, CPSF7, CPT1A, CPT1B, CPT2, CPTP, CPVL, CR1, CR2, CRACD, CRACR2A, CRADD, CRAMP1, CRAT, CRBN,
CRCP, CREB1, CREB3L3, CREB5, CREBBP, CREBRF, CRELD1, CRELD2, CREM, CRIP1, CRIP2, CRIPT, CRK, CRKL, CRLF3, CRMP1, CRNKL1, CROCC, CROT, CRTAM, CRTC1, CRTC2, CRTC3, CRYBG1, CRYL1,
CRYZ, CRYZL1, CS, CSDE1, CSE1L, CSK, CSMD1, CSN2, CSNK1A1, CSNK1A1L, CSNK1D, CSNK1E, CSNK1G1, CSNK1G2, CSNK1G3, CSNK2A1, CSNK2A2, CSNK2B, CSPG5, CSRP1, CST6, CST7, CSTA, CSTB, CSTF1,
CSTF2, CSTF2T, CSTF3, CTAGE1, CTAGE4, CTAGE8, CTAGE9, CTBP1, CTBP2, CTBS, CTC1, CTCF, CTCFL, CTDNEP1, CTDP1, CTDSP1, CTDSPL2, CTNNA1, CTNNA2, CTNNB1, CTNNBL1, CTPS1, CTPS2, CTR9, CTSA,
CTSB, CTSC, CTSD, CTSF, CTSG, CTSH, CTSS, CTSW, CTSZ, CTTN, CTTNBP2, CTU1, CTU2, CUBN, CUL1, CUL2, CUL3, CUL4A, CUL4B, CUL5, CUTA, CUTC, CUX2, CWC22, CWC25,
CWC27, CWF19L1, CWF19L2, CX3CR1, CXCR3, CXCR4, CXorf38, CXorf65, CXXC1, CYB561, CYB561D2, CYB5A, CYB5B, CYB5R1, CYB5R2, CYB5R3, CYB5R4, CYBA, CYBB, CYBC1, CYC1, CYCS, CYFIP1, CYFIP2, CYLD,
CYP20A1, CYP26B1, CYP26C1, CYP27A1, CYP2A13, CYP2A7, CYP2C19, CYP2D6, CYP2J2, CYP2S1, CYP2W1, CYP4F12, CYP51A1, CYP7A1, CYRIA, CYRIB, CYTH1, CYTH2, CYTH3, CYTH4, CYTIP, CZIB, D2HGDH, DAAM1, DAB2,
DAB2IP, DAD1, DAGLA, DAGLB, DAP, DAP3, DAPK1, DAPK3, DAPP1, DARS1, DARS2, DAXX, DAZAP1, DBF4, DBI, DBN1, DBNL, DBR1, DBT, DCAF1, DCAF11, DCAF12L1, DCAF13, DCAF16, DCAF4,
DCAF5, DCAF7, DCAF8, DCAKD, DCD, DCDC1, DCK, DCP1B, DCPH1, DCPS, DCTD, DCTN1, DCTN2, DCTN3, DCTN4, DCTN5, DCTN6, DCTPP1, DCUN1D1, DCUN1D2, DCUN1D4, DCUN1D5, DCXR, DDA1, DDAH1,
DDAH2, DDB1, DDB2, DDHD1, DDHD2, DDI1, DDI2, DDIT3, DDOST, DDRGK1, DDT, DDTL, DDX1, DDX10, DDX11, DDX17, DDX18, DDX19A, DDX19B, DDX20, DDX21, DDX23, DDX24, DDX27, DDX28,
DDX31, DDX39A, DDX39B, DDX3X, DDX3Y, DDX4, DDX41, DDX42, DDX46, DDX47, DDX49, DDX5, DDX50, DDX51, DDX52, DDX54, DDX55, DDX56, DDX59, DDX6, DDX60, DDX60L, DEAF1, DECR1, DECR2,
DEF6, DEGS1, DEK, DELE1, DENND10, DENND1A, DENND1B, DENND1C, DENND2A, DENND2C, DENND2D, DENND3, DENND4A, DENND4B, DENND4C, DENND5A, DENND6A, DENR, DEPDC1, DEPDC5, DERA, DERL1, DERL2, DES, DFFA,
DFFB, DGAT1, DGCR8, DGKA, DGKB, DGKD, DGKE, DGKI, DGKQ, DGKZ, DGLUCY, DGUOK, DHCR24, DHCR7, DHDDS, DHFR, DHODH, DHPS, DHRS1, DHRS4, DHRS4L2, DHRS7, DHRS7B, DHRSX, DHTKD1,
DHX15, DHX16, DHX29, DHX30, DHX32, DHX33, DHX34, DHX35, DHX36, DHX37, DHX38, DHX40, DHX57, DHX58, DHX8, DHX9, DIABLO, DIAPH1, DIAPH2, DIAPH3, DICER1, DIDO1, DIMT1, DIP2A, DIP2B,
DIP2C, DIPK1A, DIS3, DIS3L, DIS3L2, DISC1, DKC1, DKK2, DLAT, DLC1, DLD, DLG1, DLG2, DLG3, DLG5, DLGAP4, DLST, DMAC2, DMAC2L, DMAP1, DMD, DMKN, DMTN, DMWD, DMXL1,
DMXL2, DNA2, DNAAF1, DNAAF10, DNAAF2, DNAAF5, DNAAF9, DNAH1, DNAH12, DNAH17, DNAH2, DNAH3, DNAH5, DNAH6, DNAH7, DNAH8, DNAH9, DNAI7, DNAJA1, DNAJA2, DNAJA3, DNAJA4, DNAJB1, DNAJB11, DNAJB12,
DNAJB14, DNAJB2, DNAJB4, DNAJB5, DNAJB6, DNAJB8, DNAJC1, DNAJC10, DNAJC11, DNAJC12, DNAJC13, DNAJC14, DNAJC16, DNAJC17, DNAJC19, DNAJC2, DNAJC21, DNAJC3, DNAJC30, DNAJC5, DNAJC7, DNAJC8, DNAJC9, DNASE1L1, DNASE2,
DNHD1, DNLZ, DNM1, DNM1L, DNM2, DNM3, DNMBP, DNMT1, DNMT3A, DNMT3B, DNPEP, DNPH1, DNTTIP1, DNTTIP2, DOCK1, DOCK10, DOCK11, DOCK2, DOCK3, DOCK4, DOCK5, DOCK6, DOCK7, DOCK8, DOCK9,
DOHH, DOK1, DOK2, DOK7, DOLPP1, DOP1A, DOP1B, DPAGT1, DPEP1, DPF2, DPH1, DPH2, DPH5, DPH6, DPH7, DPM1, DPM3, DPP4, DPP7, DPP8, DPP9, DPY19L1, DPY19L2, DPY19L3, DPY30,
DPYD, DPYSL2, DPYSL3, DPYSL5, DR1, DRAP1, DRC7, DRC8, DRG1, DRG2, DROSHA, DRP2, DSC1, DSC2, DSC3, DSCAM, DSCAML1, DSEL, DSG1, DSG4, DSN1, DSP, DST, DSTN, DSTYK,
DTD1, DTHD1, DTL, DTNA, DTNB, DTNBP1, DTWD1, DTWD2, DTX2, DTX3L, DTYMK, DUOX1, DUOX2, DUS1L, DUS2, DUS3L, DUSP11, DUSP12, DUSP22, DUSP23, DUSP3, DUSP7, DUT, DVL2, DVL3,
DXO, DYM, DYNC1H1, DYNC1I2, DYNC1LI1, DYNC1LI2, DYNC2H1, DYNLL1, DYNLRB1, DYNLRB2, DYNLT1, DYNLT3, DYRK1A, DYRK1B, DYRK2, DYRK4, DYSF, DZIP1, DZIP3, E2F4, E2F5, E4F1, E7EMT2, E7ENX8, E7EQL1,
E9PAM4, EAF1, EARS2, EBAG9, EBF1, EBF2, EBF3, EBNA1BP2, EBP, ECD, ECE1, ECH1, ECHDC1, ECHDC2, ECHDC3, ECHS1, ECI1, ECI2, ECM2, ECPAS, ECSIT, ECT2, ECT2L, EDARADD, EDC3,
EDC4, EDEM1, EDF1, EEA1, EED, EEF1A1, EEF1A2, EEF1B2, EEF1D, EEF1E1, EEF2, EEFSEC, EEIG1, EEIG2, EFCAB3, EFCAB5, EFCAB8, EFHB, EFHC1, EFHD1, EFHD2, EFL1, EFR3A, EFTUD2, EGLN1,
EGR1, EGR2, EGR3, EHBP1, EHBP1L1, EHD1, EHD2, EHD3, EHD4, EHHADH, EHMT1, EHMT2, EIF1, EIF1AD, EIF1AX, EIF1AY, EIF1B, EIF2A, EIF2AK2, EIF2AK4, EIF2B1, EIF2B2, EIF2B3, EIF2B4, EIF2B5,
EIF2D, EIF2S1, EIF2S2, EIF2S3, EIF2S3B, EIF3A, EIF3B, EIF3C, EIF3CL, EIF3D, EIF3E, EIF3F, EIF3G, EIF3H, EIF3I, EIF3J, EIF3K, EIF3L, EIF3M, EIF4A1, EIF4A2, EIF4A3, EIF4B, EIF4E, EIF4E1B,
EIF4E2, EIF4E3, EIF4EBP2, EIF4EBP3, EIF4ENIF1, EIF4G1, EIF4G2, EIF4G3, EIF4H, EIF5, EIF5A, EIF5A2, EIF5B, EIF6, EIPR1, ELAC1, ELAC2, ELANE, ELAPOR1, ELAVL1, ELAVL2, ELAVL4, ELF1, ELF2, ELF4,
ELK4, ELL, ELMO1, ELMO2, ELMO3, ELMOD1, ELMOD2, ELMOD3, ELOA, ELOA2, ELOA3BP, ELOA3P, ELOB, ELOC, ELOF1, ELOVL1, ELOVL5, ELP1, ELP2, ELP3, ELP4, ELP5, ELP6, EMB, EMC1,
EMC10, EMC2, EMC3, EMC4, EMC6, EMC7, EMC8, EMD, EMILIN1, EML1, EML2, EML3, EML4, EML5, EML6, EMP3, EMSY, ENAH, ENDOD1, ENDOG, ENGASE, ENO1, ENO2, ENO3, ENO4,
ENOPH1, ENOSF1, ENOX2, ENPP1, ENPP2, ENPP4, ENPP6, ENPP7, ENSA, ENTPD4, ENTPD6, ENTR1, ENY2, EOGT, EOMES, EP300, EP400, EP400P1, EPAS1, EPB41, EPB41L1, EPB41L2, EPB41L3, EPB42, EPC1,
EPC2, EPDR1, EPG5, EPHA1, EPHA2, EPHA3, EPHA6, EPHX1, EPHX2, EPHX3, EPM2AIP1, EPN1, EPN3, EPPK1, EPRS1, EPS15, EPS15L1, EPS8L2, EPSTI1, EPX, EPYC, ERAL1, ERAP1, ERAP2, ERBIN,
ERC1, ERC2, ERCC1, ERCC2, ERCC3, ERCC4, ERCC5, ERCC6, ERF, ERG, ERG28, ERGIC1, ERGIC2, ERGIC3, ERH, ERI1, ERI3, ERICH1, ERLEC1, ERLIN1, ERLIN2, ERMP1, ERN1, ERN2, ERO1A,
ERO1B, ERP29, ERP44, ESAM, ESCO1, ESCO2, ESD, ESF1, ESPN, ESRRB, ESS2, ESYT1, ESYT2, ETF1, ETFA, ETFB, ETFDH, ETFRF1, ETHE1, ETNK1, ETS1, ETV3, EVC2, EVI2A, EVI2B,
EVI5L, EVL, EVPL, EWSR1, EXD2, EXO5, EXOC1, EXOC2, EXOC3, EXOC3L1, EXOC3L4, EXOC4, EXOC5, EXOC6, EXOC6B, EXOC7, EXOC8, EXOG, EXOSC1, EXOSC10, EXOSC2, EXOSC3, EXOSC4, EXOSC5, EXOSC6,
EXOSC7, EXOSC8, EXOSC9, EYA3, EZH1, EZH2, EZR, F11R, F13A1, F7, F8, F8A1, F8A2, F8A3, FAABTP, FAAH2, FAAP20, FAAP24, FABP12, FABP5, FABP6, FADD, FAF1, FAF2, FAH,
FAHD1, FAHD2A, FAHD2B, FAIM, FAM107B, FAM111A, FAM114A2, FAM117A, FAM117B, FAM120A, FAM120A2P, FAM120B, FAM120C, FAM124A, FAM133A, FAM133B, FAM151A, FAM161A, FAM162A, FAM167A, FAM168A, FAM169A, FAM177A1, FAM184A, FAM186A,
FAM193A, FAM20A, FAM20B, FAM21D, FAM228B, FAM241B, FAM24A, FAM32A, FAM3C, FAM47A, FAM47B, FAM47C, FAM50A, FAM50B, FAM53B, FAM76A, FAM76B, FAM78A, FAM78B, FAM81A, FAM8A1, FAM91A1, FAN1, FANCD2, FANCG,
FANCI, FANCL, FANCM, FAR1, FAR2, FARP1, FARS2, FARSA, FARSB, FAS, FASLG, FASN, FASTKD2, FASTKD4, FASTKD5, FAT1, FAT2, FAT3, FAU, FBH1, FBL, FBP1, FBP2, FBRS, FBXL12,
FBXL13, FBXL17, FBXL18, FBXL3, FBXL6, FBXL8, FBXO10, FBXO11, FBXO2, FBXO21, FBXO22, FBXO28, FBXO3, FBXO30, FBXO38, FBXO4, FBXO42, FBXO45, FBXO6, FBXO7, FBXO9, FBXW11, FBXW2, FBXW7, FCER1G,
FCF1, FCGBP, FCGR1A, FCGR1BP, FCGR3A, FCGR3B, FCGRT, FCHO1, FCHSD1, FCHSD2, FCMR, FCN1, FCRL5, FCRLB, FCSK, FDFT1, FDPS, FDX1, FDXR, FECH, FEM1A, FEN1, FER, FER1L6, FERMT2,
FERMT3, FERRY3, FES, FEV, FGA, FGB, FGD1, FGD2, FGD3, FGD4, FGD6, FGF16, FGF3, FGFBP1, FGFR1, FGFR1OP2, FGFR2, FGFR3, FGFR4, FGG, FGL2, FGR, FH, FHAD1, FHIP1B,
FHIP2A, FHIT, FHL1, FHL3, FHOD1, FHOD3, FIBP, FIG4, FIGNL1, FILIP1L, FIP1L1, FIS1, FITM2, FIZ1, FKBP11, FKBP15, FKBP1A, FKBP1B, FKBP1C, FKBP2, FKBP3, FKBP4, FKBP5, FKBP6, FKBP8,
FKBPL, FLACC1, FLAD1, FLCN, FLG, FLG2, FLI1, FLII, FLNA, FLNB, FLNC, FLOT1, FLOT2, FLRT3, FLT1, FLT3, FLT4, FLYWCH1, FLYWCH2, FMC1, FMNL1, FMNL2, FMNL3, FMO1, FMR1,
FN3K, FN3KRP, FNBP1, FNBP4, FNDC1, FNDC3A, FNIP1, FNIP2, FNTA, FOCAD, FOSL1, FOSL2, FOXC1, FOXJ2, FOXJ3, FOXK1, FOXK2, FOXL2, FOXN3, FOXO1, FOXO3, FOXO4, FOXO6, FOXP1, FOXQ1,
FOXRED1, FPGS, FPR1, FRA10AC1, FRG1, FRG1BP, FRK, FRMD1, FRMD4B, FRMD8, FRMPD3, FRMPD4, FRY, FRYL, FSAF1, FSCN1, FSCN2, FSD1, FSHR, FSIP2, FSTL5, FTH1, FTL, FTO, FTSJ1,
FTSJ3, FUBP1, FUBP3, FUCA1, FUCA2, FUNDC2, FUS, FUT8, FXN, FXR1, FXR2, FYB1, FYB2, FYCO1, FYN, FYTTD1, G3BP1, G3BP2, G6PD, GAA, GAB3, GABARAP, GABARAPL2, GABARAPL3, GABPA,
GABPB1, GABPB2, GABRA2, GABRA4, GABRE, GABRR1, GADD45GIP1, GAK, GALC, GALE, GALK1, GALK2, GALM, GALNS, GALNT1, GALNT10, GALNT12, GALNT13, GALNT2, GALNT3, GALNT5, GALNT6, GALNT7, GALP, GALT,
GAMT, GANAB, GANC, GAPDH, GAPDHS, GAPVD1, GAR1, GARIN1B, GARNL3, GARS1, GART, GAS2L2, GAS7, GATA2, GATA3, GATAD1, GATAD2A, GATAD2B, GATB, GATC, GATD1, GATD3, GATM, GBA1, GBA2,
GBE1, GBF1, GBP1, GBP2, GBP3, GBP4, GBP5, GBP6, GBP7, GBX1, GBX2, GCA, GCC1, GCC2, GCDH, GCFC2, GCHFR, GCLC, GCLM, GCM1, GCN1, GCOM1, GCSAM, GCSH, GDAP1,
GDAP2, GDF3, GDF7, GDI1, GDI2, GDPD1, GDPGP1, GEM, GEMIN2, GEMIN4, GEMIN5, GEMIN8, GET1, GET3, GET4, GFAP, GFER, GFM1, GFM2, GFOD2, GFPT1, GFPT2, GFUS, GGA1, GGA2,
GGA3, GGACT, GGCT, GGH, GGNBP2, GGPS1, GGT1, GGT2P, GGTLC2, GGTLC3, GHDC, GHITM, GID4, GID8, GIGYF1, GIGYF2, GIMAP1, GIMAP2, GIMAP4, GIMAP5, GIMAP6, GIMAP7, GIMAP8, GIN1, GINS1,
GIPC1, GIPC3, GIT1, GIT2, GJA8, GK, GLA, GLB1, GLB1L, GLCCI1, GLE1, GLG1, GLIPR1, GLIPR2, GLMN, GLO1, GLOD4, GLP1R, GLRX, GLRX3, GLRX5, GLS, GLS2, GLT1D1, GLT8D1,
GLTP, GLUD1, GLUD2, GLYCTK, GLYR1, GM2A, GMCL1, GMDS, GMEB1, GMEB2, GMFB, GMFG, GMIP, GMPPA, GMPPB, GMPR, GMPR2, GMPS, GNA11, GNA12, GNA13, GNA14, GNA15, GNAI1, GNAI2,
GNAI3, GNAL, GNAO1, GNAQ, GNAS, GNAT1, GNAT2, GNAT3, GNAZ, GNB1, GNB1L, GNB2, GNB3, GNB4, GNE, GNG10, GNG2, GNG5, GNG5B, GNG7, GNGT2, GNL1, GNL2, GNL3, GNL3L,
GNLY, GNPAT, GNPDA1, GNPDA2, GNPNAT1, GNPTAB, GNPTG, GNRHR, GNS, GOLGA1, GOLGA2, GOLGA3, GOLGA4, GOLGA5, GOLGA6L6, GOLGA7, GOLGA8A, GOLGA8B, GOLGA8J, GOLGA8K, GOLGA8M, GOLGA8N, GOLGA8O, GOLGA8Q, GOLGA8R,
GOLGB1, GOLM1, GOLM2, GOLPH3, GOLPH3L, GON4L, GON7, GOPC, GORAB, GORASP1, GORASP2, GOSR1, GOSR2, GOT1, GOT2, GP1BA, GP1BB, GP2, GPA33, GPAA1, GPALPP1, GPAM, GPAT3, GPAT4, GPATCH1,
GPATCH11, GPATCH2, GPATCH4, GPATCH8, GPBP1, GPBP1L1, GPCPD1, GPD1, GPD1L, GPD2, GPHN, GPHRA, GPHRB, GPI, GPKOW, GPN1, GPN2, GPN3, GPR107, GPR108, GPR12, GPR161, GPR180, GPR183, GPR37,
GPR68, GPR87, GPRIN3, GPS1, GPS2, GPSM3, GPX1, GPX4, GPX7, GRAMD1B, GRAMD1C, GRAMD4, GRAP, GRAP2, GRB2, GRHL1, GRHPR, GRID1, GRID2, GRID2IP, GRIK2, GRIK3, GRIN2D, GRIN3A, GRIPAP1,
GRK1, GRK2, GRK3, GRK4, GRK5, GRK6, GRK7, GRM1, GRM5, GRPEL1, GRSF1, GRTP1, GRWD1, GSDMA, GSDMB, GSDMD, GSE1, GSK3A, GSK3B, GSKIP, GSN, GSPT1, GSPT2, GSR, GSS
